# establishment of localization in cell

Organism: Homo sapiens
Source: miEAA, miRPathDB GO Biological process mature

microRNAs (60):
hsa-let-7b-5p, hsa-miR-1-3p, hsa-miR-100-5p, hsa-miR-103a-3p, hsa-miR-106b-5p, hsa-miR-107, hsa-miR-125b-5p, hsa-miR-126-3p, hsa-miR-128-3p, hsa-miR-1296-5p, hsa-miR-141-3p, hsa-miR-148a-3p, hsa-miR-149-5p, hsa-miR-152-3p, hsa-miR-155-5p, hsa-miR-15a-5p, hsa-miR-15b-5p, hsa-miR-16-5p, hsa-miR-181b-5p, hsa-miR-186-5p, hsa-miR-193b-3p, hsa-miR-195-5p, hsa-miR-200a-3p, hsa-miR-200c-5p, hsa-miR-218-5p,
hsa-miR-22-3p, hsa-miR-221-3p, hsa-miR-222-3p, hsa-miR-223-3p, hsa-miR-26a-5p, hsa-miR-27a-3p, hsa-miR-30a-5p, hsa-miR-30c-5p, hsa-miR-31-5p, hsa-miR-324-3p, hsa-miR-331-3p, hsa-miR-33a-5p, hsa-miR-34a-5p, hsa-miR-3617-5p, hsa-miR-365a-3p, hsa-miR-378a-3p, hsa-miR-423-3p, hsa-miR-4278, hsa-miR-451a, hsa-miR-4760-3p, hsa-miR-484, hsa-miR-494-3p, hsa-miR-497-5p, hsa-miR-503-5p, hsa-miR-550a-3p,
hsa-miR-615-3p, hsa-miR-641, hsa-miR-652-3p, hsa-miR-744-5p, hsa-miR-877-3p, hsa-miR-877-5p, hsa-miR-92a-3p, hsa-miR-92b-3p, hsa-miR-93-5p, hsa-miR-96-5p
